Organism: Danio rerio
Source: FishEnrichr library GO Molecular Function 2018
Set type: genes annotated to a Gene Ontology molecular function

Genes (11):
si:ch211-132b12, si:dkey-126h10, slc32a1, slc6a11a, slc6a11b, slc6a13, slc6a1a, slc6a1b, slc6a1l, slc6a22, zgc:158427

Gene list: gamma-aminobutyric acid transmembrane transporter activity (GO:0015185)
